positive regulation of G1 to G0 transition
Saccharomyces cerevisiae S288C, Gene Ontology annotations

Any process that activates or increases the frequency, rate or extent of G1 to G0 transition.

Identifier: GO:1903452
Synonyms: positive regulation of establishment of cell quiescence; positive regulation of G1/G0 transition; up regulation of establishment of cell quiescence; up regulation of G1 to G0 transition; up regulation of G1/G0 transition; up-regulation of establishment of cell quiescence
Parent terms: is a positive regulation of cell cycle process; is a regulation of G1 to G0 transition
Regulates: positively regulates G1 to G0 transition
Aspect: biological process
Evidence codes: IGI genetic interaction; IMP mutant phenotype

Genes annotated directly (4):
- WHI2 (Whi2p): involved in, IMP PMID:7001255
- IGO1 (phosphatase regulator): involved in, IGI with IGO2 PMID:20471941; IGI with PPH21, IGO2 PMID:23273919; IGI with CDC55, IGO2 PMID:23273919
- RIM15 (protein kinase RIM15): involved in, IMP PMID:20471941; IGI with PPH21 PMID:23273919; IGI with CDC55 PMID:23273919; IMP PMID:9744870
- IGO2 (phosphatase regulator): involved in, IGI with IGO1 PMID:20471941; IGI with PPH21, IGO1 PMID:23273919; IGI with CDC55, IGO1 PMID:23273919
